protein adp-ribosylation
Homo sapiens, Harmonizome dataset GO Biological Process Annotations 2015

The transfer, from NAD, of ADP-ribose to protein amino acids. (Gene Ontology, GO_0006471)

Link: http://amigo.geneontology.org/amigo/term/GO:0006471
Set type: biological process

Genes (20):
- ARF4 (ARF GTPase 4)
- ART1 (ADP-ribosyltransferase 1)
- ART3 (ADP-ribosyltransferase 3 (inactive))
- ART4 (ADP-ribosyltransferase 4 (inactive) (Dombrock blood group))
- ART5 (ADP-ribosyltransferase 5)
- PARP1 (poly(ADP-ribose) polymerase 1)
- PARP10 (poly(ADP-ribose) polymerase family member 10)
- PARP16 (poly(ADP-ribose) polymerase family member 16)
- PARP2 (poly(ADP-ribose) polymerase 2)
- PARP3 (poly(ADP-ribose) polymerase family member 3)
- PARP4 (poly(ADP-ribose) polymerase family member 4)
- SIRT1 (sirtuin 1)
- SIRT2 (sirtuin 2)
- SIRT3 (sirtuin 3)
- SIRT4 (sirtuin 4)
- SIRT5 (sirtuin 5)
- SIRT6 (sirtuin 6)
- TIPARP (TCDD inducible poly(ADP-ribose) polymerase)
- TNKS (tankyrase)
- TNKS2 (tankyrase 2)
